GO term: filamentous growth of a population of unicellular organisms
Species: Candida tropicalis MYA-3404
Database: Gene Ontology annotations
Description: The process in which a group of unicellular organisms grow in a threadlike, filamentous shape.
Identifier: GO:0044182
Parent terms: is a filamentous growth
Child terms with annotated genes: filamentous growth of a population of unicellular organisms in response to heat (18); filamentous growth of a population of unicellular organisms in response to starvation (186); filamentous growth of a population of unicellular organisms in response to chemical stimulus (36); filamentous growth of a population of unicellular organisms in response to pH (69); filamentous growth of a population of unicellular organisms in response to biotic stimulus (233); growth of unicellular organism as a thread of attached cells (50)
Aspect: biological process
Evidence codes: IEA electronic annotation

Genes annotated directly: acts upstream of or within, IEA (154):
STD1, CUP5, GRF10, SCH9, GAP1, CTRG_01728, RTT109, SSB1, MAC1, RGT1, PMT4, HSP90, KEL1, CTRG_02821, FKH2, MCM1, BNI1, CHS7, CYC3, CTRG_02827, RSR1, RAC1, SLA2, RAD52, GPA2,
PHO4, SNF2, ARG81, SGS1, CLN3, TRX1, SPA2, OSH3, CYR1, LAC1, CTRG_00478, PPG1, CTRG_05638, SNF7, SKO1, PGA13, CTRG_05438, GPI19, HGC1, PMT6, RAP1, ALO1, LIG4, HGT4, PMR1,
SSK1, CST20, ACE2, MNS1, SNT1, CTRG_02659, SFL1, WOR1, RAS1, DFG5, CPH1, SOH1, CDC4, ERG3, RIM101, ADE5,7, TYE7, SUV3, SGT1, DFG16, CEK1, HOS2, CMD1, TEC1, PEP7,
FLO8, HSP21, CWH41, STP1, GLE1, SSU81, VPS11, CRK1, RIM8, GPR1, CPH2, SET3, PDE1, LAG1, VPS1, GCN5, MSB2, WAL1, BRG1, HST7, INT1, RAD51, HOG1, PIKA, DSE1,
NOT5, SFL2, ROT2, BMH1, GAL10, MDS3, RFX2, PLD1, HAP5, VPS4, HXK1, URA3, NOT3, ADA2, GIN4, SWI1, HMO1, HST3, MNN2, CSR1, ASG1, HSL1, UBI4, RFG1, CMP1,
RBD1, PHR1, CTRG_02473, CTRG_05694, CDC5, ESA1, CDC42, RIM20, IFU5, PLC1, SNF5, SPT3, UME6, ASH1, CHT2, GCN4, LPD1, UGA32, SNF1, YAK1, PGA1, CHT1, MCU1, DOA1, HMS1,
LMO1, CTRG_01442, RIM13, SHP1

Further genes annotated to more specific terms (262):
TFG1, DAC1, CTRG_03204, IPT1, RIM9, CTRG_05905, USO5, CSI2, FGR34, PFY1, NBN1, SKN7, VID27, ZCF14, CTRG_02408, STB5, CBK1, PSD2, RAS2, CTRG_05778, DDR48, BIG1, STE13, CTRG_03419, CTRG_03139,
HDA1, RNR1, MIR1, SPT6, CTRG_04279, EFH1, CTRG_02770, RHB1, CTN3, CZF1, SNQ2, CTRG_03278, VPS16, CDC11, GUP1, RDI1, FGR10, FCY2, VPS41, CTRG_02640, HGT12, ROB1, RVS167, KRE9, GPI7,
KRE5, ARP2, FGR12, TPK2, NOT4, CTRG_03885, CTRG_06117, TCC1, CTRG_01783, TPS1, SNF4, FCR1, APM4, ERG13, GRR1, CAT1, SUN41, YKT6, IRS4, MNN9, RBR1, BRE1, PEP8, ERG1, VPS21,
POP2, CDS1, UBR1, SIT4, LYS14, TOP2, MRP2, RPL16A, NIK1, ZCF39, EDC3, CLA4, CTRG_05175, SIN3, YTM1, PSD1, CTRG_02554, CEK2, GCN2, POB3, PCL1, TPI1, CRZ1, ARC40, OLE1,
MHP1, CDC19, CTRG_01371, SMC5, VPS36, CTRG_04539, NDH51, STE23, CDC14, STP2, VAC7, FGR16, VPS52, RVS161, AFT2, KIP4, PIN4, ZCF8, TPS2, ADR1, PTC1, MP65, CTA4, ZCF27, CTRG_05102,
IAH1, FGR32, FGR15, CTRG_04074, ECM4, BNI4, PMT1, VPS22, CWT1, DCK1, SRV2, DFI1, ZCF30, CHK1, ASC1, ZCF13, SRR1, SHE3, SEC3, CTRG_02226, ERG24, RAV2, NDT80, VPS28, YVH1,
CDC39, ERG5, CDC10, MSS4, VPS20, PUT2, ZCF16, SOG2, CTRG_05447, SPT5, FGR39, ZCF17, PTC8, SUR7, ECM22, HEX3, CHO1, APM1, MSS11, SAC1, PUT1, FGR23, HYM1, CTRG_03152, SHA3,
ZCF3, CSC25, CCN1, VRP1, SLN1, CTRG_04096, CCT8, WOR2, KEM1, GOA1, MAL2, YPT72, VMA7, ZCF11, CDC53, CTRG_03141, KIC1, CTRG_03079, FGR3, PGA59, NOC2, PUT3, ECM25, ESC4, CDC24,
ENO1, DIP2, TAC1, TEA1, UTR2, MOB2, CTRG_03210, NUP85, INP51, CTRG_00600, STE11, SLK19, KEX2, RCK2, CAS4, RGD1, MKC1, ECM29, AHR1, FGR27, CTRG_02518, CTRG_03855, CSH3, STT4, GDA1,
RAD53, CTRG_05586, PHHB, CNB1, MYO2, FGR41, NAG1, SSY1, ZCF29, HAL9, DCK2, FGR47, CTRG_00706, TPK1, GLN3, TSC2, OCH1, KAR3, CTRG_04767, FAB1, MEP2, ZCF5, VPS34, PMT2, VPS23,
YVC1, RIM21, ESS1, PHO85, FGR2, FGR29, VAC8, PPR1, ZCF10, BNA4, GIR2, MYO5
